Gene list: ONECUT3
Species: Homo sapiens
Database: Harmonizome dataset JASPAR Predicted Human Transcription Factor Targets 2025
Link: https://ncbi.nlm.nih.gov/gene/390874
Set type: transcription factor
Association: target gene-transcription factor associations predicted using known transcription factor binding site motifs
Measurement: association by computational motif search

Genes (2500):
ZNF430, H4C15, IL3RA, TMSB4Y, ZDHHC4, TPSB2, TTLL13, DDB2, RORA, GPATCH1, CRLF2, CCT5, ATPSCKMT, SH3KBP1, UGT2B4, MIIP, CARNS1, MAVS, KCNRG, EBF1, GNB5, MAFF, ZNF880, HLA-F, PF4,
SPINT2, RAB3GAP1, SPMAP1, SYT12, MYBL2, NOP58, TIAM2, KLHL12, ADAD1, PSMD4, SPDYE8, SERPINB6, H2AC11, WDR70, ATP6V0A1, ZNF487, MTHFD2, ZC3H6, GNG14, CDKL2, NKX2-5, CTHRC1, TUBGCP4, SMARCAL1, CDKL4,
LRRC37A3, FKBPL, SELENOI, NT5M, VAMP7, LPO, EI24, COX6A1, DPEP2NB, OGFOD2, ATIC, H3C7, SETDB2, SCNN1B, KHDC1L, YY2, OSCP1, NAPEPLD, STAP2, F12, EFR3B, MTO1, CGAS, H2BC4, CD160,
CABS1, OR52N4, PRKCG, RSPH14, STIP1, PPP1R15A, CDK11A, CDC42EP1, DCAF1, IFNAR2, ANKLE1, TLCD3B, SERPINE3, KRTAP10-11, LONP2, FAM170A, GPR32, ATG101, TAAR5, PDE1B, AP2M1, SERPINE1, ZDHHC17, OR4X2, GAS2L3,
ANTKMT, TAF7L, RFTN2, POLR3K, ARHGAP11B, SSX2B, PGAP1, ANTXR2, PAGR1, KCNJ6, NIPSNAP2, ATG13, COX6B1, NIBAN2, TICRR, CALR3, PAFAH1B1, TMIGD1, TRIM59, PTHLH, MARCHF2, TM6SF1, TRIM64, FUT3, SMG8,
CHRM5, UHMK1, SPRR2E, ZNF57, ZNF843, SIN3B, PCBD2, SPDYE18, GSTP1, KPNA6, LOC102724560, SENP7, TRIM43B, CDC73, MLST8, PMPCB, KLHL7, VWC2, HHLA2, NHERF4, OR4N2, CTSB, ZNF544, HROB, HOOK2,
SCN1B, ABHD17C, GNAT1, MRPL53, ZNF43, MIER3, ZNF687, DIS3L, ORAI1, SURF6, MCTS1, FZD9, AVEN, LRRTM1, EFNA5, FRRS1, GTF2IRD2B, L1TD1, TMPRSS11F, DNAJB6, KCNH5, CDH19, SETBP1, TENT2, UVSSA,
PPCDC, DPH1, ZSWIM4, FANCG, NXF2, FXYD4, UBE2T, RAB10, ASDURF, CENPS-CORT, S100PBP, TRAPPC8, HNRNPAB, OR2M2, LCN12, ABCA10, RPA4, TAF5, MUC20, PDHX, BABAM1, FMR1NB, ERICH5, OBP2A, RHOXF2,
TMEM63B, HAS2, IL9R, ZBTB5, RP1L1, TGIF2LY, HMSD, ZNF669, WDTC1, OTUB1, UBXN6, SBK3, KIF18B, CCN4, MED28, SRGN, BCL11A, OR1L8, CTRC, TMEM94, BCKDK, MORC1, FBXO16, MED23, APOL5,
RRAD, OR13A1, SLC35G6, PADI3, AASDH, MRPL42, SMIM31, TMSB10, KAT5, FASTKD3, CRIPTO3, CLNS1A, COX7A2L, PDIA3, PDCD2L, SPAG4, PRRT1B, EXD2, TCTN1, C3AR1, NLRP9, GALNTL5, SULT1C4, FOXD4L1, BCAP29,
PRDX1, PLAC8L1, SIRT4, FUT5, PPIAL4A, SORBS3, DEFB107A, SYT17, DHODH, NDUFS8, EFHD1, DAZAP2, STK39, ADAM20, DHRS7, NMI, STAC3, TIPE2, TNFAIP8L2-SCNM1, ZSCAN12, PPP5C, SLK, PCMT1, LURAP1, CBFB,
OCM, RB1CC1, SUN3, CNOT8, LYPD4, DMRTC2, TRAF4, LAPTM4B, MISP3, PHYH, EFCAB9, MMP12, VN1R5, COPS5, ZYG11A, VN1R1, TJP3, MPHOSPH9, ENPP3, ATCAY, ALG5, MED21, TTI2, ATAD1, LIPC,
ZNF554, OR4E1, TTC1, C1D, LRTOMT, LRRC51, NIT2, MYH3, SHC1, CRYGS, IGFLR1, IRGC, SH3BP5, NXF2B, THOP1, ITIH1, FDPS, UQCRC1, MTMR3, DCPS, CLEC1A, UBOX5, TSPO, SHBG, TMA16,
DDX27, WSB1, FOXJ2, HAUS1, ATP5F1A, CLDN10, TLCD2, H6PD, WFDC11, GSDMB, PKIG, TRIM15, AMHR2, CD1E, SFI1, PRDM9, MLPH, SLC7A9, NOL6, UGT2B10, ITGA10, FHIP2B, CEACAM18, DEFB107B, PGAP6,
TRIM26, SPMIP11, CDR2, FNDC3B, HIGD1C, G3BP2, CAPRIN2, CCDC13, ZKSCAN8, OR2L3, ACOT1, SLC7A8, OR5J2, RCCD1, CLEC4G, GCDH, ZNF581, ZNF580, ACSM6, GNG10, SLC26A11, PDK2, ZNF365, EXOSC3, ZNF572,
SEMA4F, METTL23, JCAD, ZNF721, RAB11FIP1, HAPLN2, IL17RE, PCDHA6, IFNG, OR8U1, DUS2, CLDN23, MRPL4, OR6C68, LDHA, FXN, FAM25G, RMND1, RNF138, SLC11A1, RBP7, HTR3E, ACSM4, AP5S1, SPINK6,
FURIN, TRIM60, TMOD1, IFNK, PYY, NAGS, OPN1MW3, FUNDC2, GPC3, TSPAN3, BLK, ZNF383, SF3B2, HSCB, SCG2, SPDYE17, MRFAP1, GARIN1A, CLDN2, KLK13, CEMIP2, RAB27B, ZNF460, MAP3K7, KANSL1,
TMEM63A, CLEC2L, CR2, FAM217A, CD83, NOP10, MEIOB, COX7B2, HOXD11, RMND5B, NDUFAF1, SCYGR10, NACA, GAS2L1, SCN1A, OBI1, SPICE1, ZNF222, HLA-DRA, GRID2IP, BAX, CTSK, TTC24, COL5A2, ICAM2,
MCCD1, CHID1, MEF2B, RFXANK, BORCS8-MEF2B, UGT1A7, SPCS1, IL33R, IL18R1, DNAJC6, ODF4, BCL2L14, NOL10, SERHL2, PIGG, FLII, FMN1, SPINT1, ZBED11, OR2G6, CLASRP, DEFB105A, TMEM39B, ERICH2, CFAP300,
SERPINA3, OR8K3, TAX1BP1, CTSC, TP53BP1, RNF212B, TARP, CLN5, CD4, PFDN4, CRCP, SPDYE11, PPP1R42, ARHGAP11A-SCG5, NFIA, PAPPA, FFAR2, TOR1AIP1, SEPTIN8, CCDC18, CEP97, YEATS2, ZNF221, SAGE1, AKR1A1,
OR5C1, SLCO1B3, SUGCT, FAM110A, RAB38, SSX4, TMED2, PRR27, MAGOHB, COMMD3, OR2L2, FCSK, KCNA4, RBMS2, ZNF676, NUCB1, BBS1, LYZ, AP1M2, GDNF, SLC51B, REPIN1, TACC1, ZC3H12B, ZC4H2,
TUT1, RPSA, RBM17, SMUG1, PPIAL4E, NME2, PPARD, ZNF444, UTY, PLAU, PPM1N, CCDC200, CRYGB, TCTN2, VIT, FGD6, KXD1, GRIA2, XRCC5, RBCK1, MAPRE1, CLPTM1, B4GALNT2, ASB16, BANF1,
BMPR1B, PLAUR, VDAC3, SENP2, STK32C, TNFRSF10A, PCOLCE, TEX19, SEC14L6, COLGALT1, IDS, TERF2, SPATS2L, BCL6, NT5C1B-RDH14, SNRNP35, REG4, CDCA4, ERVV-2, MICA, RAB11A, ZNF623, TMLHE, GMEB1, ZNF136,
NLE1, SLC17A4, COIL, AMPD1, ZSCAN9, E4F1, MRPL13, OR4K14, BRS3, KCTD6, NAE1, CSN1S1, FIP1L1, SPATA12, KASH5, CD52, SLC40A1, OR4L1, IBSP, EPG5, BCS1L, GJA9, ZNF575, BCL11B, PSMA7,
SMAD4, SH2D3C, RYBP, BNIP1, ZNF706, CRACD, MARCHF7, FER, PLA2G1B, ZNF157, RNASE6, WDR89, MRO, CFLAR, MGST1, ZW10, LIMK1, PIK3C3, DENND6A, ATG4D, DPPA3, AMPD2, RPS21-DT, PGLYRP2, RDH12,
TMEM209, MS4A12, PRR15, CCDC181, TTBK1, GORAB, UGT2B7, PRR13, HDAC1, PLN, REC8, WDR88, FCER1G, NME1, HCAR2, RGS8, SPEM3, SETD6, PARG, TARM1, ZDHHC5, EXTL3, SGSM3, TNFSF15, RPP40,
DNAH14, OR5BS1, CEBPZOS, SMIM40, PRICKLE3, GGTLC1, DIS3L2, SLC39A8, ARRDC2, NUS1, AP1M1, CGNL1, EPAS1, FSD1L, CANX, LGALSL, GNAS, SLC39A3, SUGP1, OR1F1, DNM1L, TMEM202, SLC2A11, SNX31, MGAT4C,
DSCAM, HTR1F, CD163L1, GID8, PCDHB5, PRPF3, IFIT5, PCDHGA9, MUSK, UTS2, CST8, TEKTL1, VEGFD, ZNF98, F9, CGN, AIFM2, SLC35A3, CERK, CASP9, DLC1, A4GNT, CORO7-PAM16, CHRNB3, RUVBL1,
SLC38A11, RPL3L, SLC38A1, SLITRK1, TNXB, WWTR1, CLEC18B, STAP1, ZCCHC3, OR7C2, NDRG1, TGIF2LX, API5, PLCH2, TMEM214, STK11IP, CLIC4, EIF2S3, TARDBP, EIF4H, MICAL2, NUMB, GARS1, VWC2L, TMEM222,
GNPTAB, SPATA21, ETS1, WSCD2, PEBP1, VSIG10, GPR34, HDAC8, ZNF302, SCGB2B2, NQO2, MAPK7, ADGRE5, CPM, ZBTB32, NFX1, OR7G2, SRSF3, SMARCA5, PLBD2, ALDH3A2, LRRC31, SPHK1, KRT25, RGPD8,
NCKAP1L, CD300LD, ACBD7, PABPC3, RNF207, CCDC63, NUTM1, CD180, ZNF695, NAA25, COL26A1, SCGB3A2, LTA4H, SPATA31A3, COX7A2, ZNF705A, NLRP6, LRRC27, WDR5, ARHGAP9, ATP6V0D1, PARP9, DRC2, FEM1C, DEFB131B,
PIWIL3, GYPE, ACE2, CSGALNACT2, MRPL47, NDUFB5, OR5B12, ZIM3, SLC2A3, DTX2, PTPMT1, CFAP68, RBMXL2, TRIM69, OR56B1, GPR65, SMARCD1, NENF, GNAT3, TGFBR3, FASLG, CXXC4, CLPSL2, OR12D1, PMEL,
DEFB109B, RNLS, ZNF224, NUBP2, CEP44, SPTA1, TNFRSF13B, COQ10A, OR4Q2, CPAMD8, GPHN, SDHAF1, MKRN2, AS3MT, PCDHA2, BCHE, ADGRL2, SPDYE12, CD101, ARF6, HNRNPCL4, MIS18BP1, COQ5, MYOCOS, OR6C6,
RIMBP2, OR2H1, OR11A1, TMEM191C, NBDY, ATAT1, DRICH1, OR4K17, SLC5A4, PCDHB15, CLPP, NME9, PCYOX1, PCDHA11, CDKN3, SPATA31E1, GPR15, ZNF521, CCT2, EVI5, MYRFL, NCF1, BMPR1A, NSRP1, DMRTB1,
BRIP1, WTAP, MEAK7, FGF14, PGLS, ZNF507, GATD3, HEXD, COL19A1, NUMA1, COQ8B, HSD17B3, CST9L, TRMU, GMNN, GPX4, DEUP1, CDK1, DEFB103A, LRRFIP2, COPS3, RAB43, CEBPG, CIRBP, MKRN2OS,
ZNF324, UPK3BL1, LGALS12, TYRO3, COMMD3-BMI1, ABCC11, ASMT, GABRA6, RAD51B, MORN3, ACSM1, SOWAHA, ALDH2, OR10H1, G6PC3, ZNF891, CLASP1, SMIM42, HTR3A, NPIPB12, LOC107985101, MAPK8IP3, CWF19L1, PLEKHJ1, NUP42,
FKBP4, IL6ST, DNAJC19, ZNF700, OR1K1, CHRAC1, LRRN3, DBR1, TRIM40, MTRES1, ENDOG, TMPRSS3, PUS1, EIF1AD, MIPOL1, OR5AC2, ALDH16A1, CHMP6, E2F6, RPS27A, RBM42, SCP2D1, EXOSC8, AZIN1, MPLKIP,
CREB1, REPS2, MSX2, PARP10, IFT140, CRAMP1, FAM246B, CARHSP1, ELMO2, CA13, RNF114, PLA2G4C, PDPK1, HLA-DQA2, KLB, SLC18A1, OR4D9, CARD6, USP14, OR8H2, SOCS4, PRRX2, RNASE9, GIPC3, TRIP4,
PCLAF, GLMN, GLYAT, CDH18, OR14A16, ABCA9, FBXL5, OR4P4, ARL13A, HTR1E, PLIN4, PTRH2, FBN2, SLC5A12, ABCA6, NPVF, TRAPPC3L, CRB1, SCN3A, CD200R1, ZNF546, IFNA7, MOGAT1, SMPDL3B, OR10G8,
GPT2, PCDHA9, HSD3B2, CEP89, SPATA31C1, OPN3, SPINT4, OR4C16, OR5V1, TSPAN19, CNOT6, ZNF92, WDCP, PHOX2B, URGCP-MRPS24, CYLC1, JCHAIN, COPG1, RHOJ, SLCO1B3-SLCO1B7, TAL2, OR11H4, KIR3DL3, FIBIN, OR5F1,
TCEAL4, CD200, POLR1B, DNAJC16, UBTFL1, OR2T12, GPR171, JPT1, DYDC2, CYP4Z1, OR4S2, ZNF492, FRAT1, SULF1, ABI3BP, MAP1LC3C, EYA4, TOM1L1, CD40LG, PPP1R9B, ST3GAL4, ANXA2, IBA57, SLC25A15, ASCL3,
PKD1L2, ZNF813, PRSS21, IL36RN, AGPAT4, CDH11, CHD9NB, CBLL1, ZNG1E, PIAS2, ZFYVE1, WWP2, PCDHB2, SEC24B, IQGAP2, GDF5, CLEC4C, IL4, ANKRD40, PSKH2, GPM6A, TUBD1, EVI2B, PSEN2, GLYATL2,
ZNF620, ZNF619, SMIM33, PIK3R4, DCAF7, ARMCX5, TAF3, RBM7, RBM8A, CLK4, TEX14, IGBP1C, MED31, MAST3, RACK1, LRRC70, FAM9B, ITPA, PHF8, PAK1IP1, IKBKG, PDHA2, RABEPK, HCAR3, LACRT,
CCSER2, CRTC1, H2AC14, SPDL1, ZNF267, METTL2B, IDI2, ZNF354A, YIPF6, SOCS5, VASP, NPIPB11, APBA3, PIGL, ZNF586, RNASE10, SEC14L3, ZNF10, ZNF774, MRPS17, NIP7, RFX2, WDR13, LIPT2, ST3GAL6,
TXNRD1, MAJIN, CYTH2, U2AF2, ZYG11B, LRRC74A, ANGEL1, GTF3C3, TECRL, GSTM4, NCR3, NFKBIZ, BCLAF3, TGIF2, AFF3, KIF6, HOXC4, CA5A, ZNF324B, SETX, IFNL1, GMNC, DEFB131A, INSIG2, OOSP2,
TATDN3, IFNA21, FANCD2, CTAGE8, E2F4, KLHL15, ZNF618, ZNF723, MSR1, KRT40, CDPF1, OR10J1, SMIM18, OR11H7, LAIR2, IFIT3, PKN2, LY9, TMEM212, PRAMEF8, ZNF397, OR51L1, RBSN, KLRC4-KLRK1, ANTXRL,
SLC25A46, ASF1A, FGF12, KLRK1, MDFIC2, BANP, NOP56, SLC39A10, DCN, TMPRSS11B, MRPL30, EIF2S3B, TMPRSS11A, ZNG1B, SIL1, IYD, FMC1-LUC7L2, LDHC, ARHGEF26, PRL, CTSV, ERAP2, SCPEP1, BCAS4, CD163,
RPL23A, TTC17, DHRS9, KRT28, AGR2, SYNPO2L, LUZP4, SERPINI2, NBPF19, MCTS2, RFLNB, DEFB108B, ASCC1, NR1I3, RAB40A, CLRN1, OR6K6, ROS1, LAMC2, TRIM49D2, PLEKHM2, ADCK1, UTP11, PIK3C2G, OR4B1,
DEFB134, OIT3, BASP1, TMEM98, CALCOCO2, STEAP1, ZFAND6, SLCO1B1, RUNX2, SPAG1, RAB19, ABCB1, SNX27, PCDHA5, IFNA17, DCAF4L1, GLRX5, SPATS1, GTF2A1, MICAL1, GABRA1, GNA15, OR5AK2, PIGB, CAPNS1,
FKBP1B, THG1L, ATP11C, PTPN22, IRF1, DPH2, CERCAM, DYNC2I2, PSMB4, OR56B4, KRTAP9-1, HLA-DQB2, GALNT3, PCDHA8, EFCAB3, SENP5, TMEM263, PAN3, C1QTNF3, BCO2, RPS21, PRAMEF26, LMO3, APEX1, NT5E,
TAB1, HDAC2, RAB37, TUBA8, OR5D18, PTPRD, SLC26A7, PARK7, OR2L5, MED12, OR5K1, IL31RA, EPC1, NRSN2, IL17C, CPHXL2, ZDHHC23, PI4K2A, OR2L13, KLF6, SSR1, EIF3CL, PLIN2, PPP2CB, GRAMD1C,
FERRY3, HTR3C, OR14C36, BUB1B-PAK6, ANKRD30B, NKAPL, RPL26L1, IFNL2, DHX16, SCML1, DBNDD2, CATIP, CRACR2A, TOPORS, C1QB, SLC22A8, MOSPD3, NPEPPS, PPIAL4C, TCF7L2, ABLIM3, LRRC30, GUCY2C, DGLUCY, WFDC13,
ZNF783, RAD51C, ACP7, UGT3A2, PPP3R1, DDI2, CC2D1A, TRH, SGCA, TMC1, NICN1, COA4, CETN3, UQCRB, NUDT19, PHYHD1, HACD1, GCHFR, MEPCE, CPLX2, OR4F6, EIF1AY, ZNF664, SEC14L4, MLLT10,
PCDHGA1, ZNF684, FCGRT, DAPP1, CEP20, NLRP13, SYCE2, PSMB3, PCGF2, ELOF1, TTF1, CXCR1, GTF2H3, EIF2B1, DCAF10, MX1, UBA52, SCGB1D4, ASB15, MYADML2, NIF3L1, ARHGEF10L, ZNF680, HOXB8, SCFD1,
MZT1, ZNF713, TRIB3, HLA-A, SAMD1, PAFAH1B2, SUPT6H, JAK1, CLBA1, KIZ, ASS1, OR51E1, RAB5IF, CCDC197, RB1, SLC23A1, SCAMP4, ECM1, PSMA6, IZUMO2, KRTAP2-3, XPOT, GDI2, RPL11, OR1R1,
DNAAF4, UGT2A1, PRAMEF1, PRAMEF2, EYS, GJE1, SPTLC1, F13B, TSHB, LILRB1, TRIM43, HIVEP2, TRAF1, LY6G6F, SLC9A1, EPYC, OR4A15, DDX19A, LRRC2, PGCKA1, IPO11, FPGT-TNNI3K, KRTAP22-2, KLK14, PTCRA,
OR6C76, PCDHB7, SYT1, CIITA, CYP4X1, PYDC2, IFNA16, DCAF11, ARHGEF2, PWWP3A, PDE6G, OR5K3, ST6GALNAC5, IGFBP5, MRNIP, ACMSD, SLC35C1, RANGRF, TAS2R42, MREG, BORCS7, FOXR1, RAB33B, MAP1B, ZNF791,
EFCAB13, MPZ, OR10C1, TLR1, DCUN1D1, SPATA31A1, SPATA31A7, SPATA31A5, SPATA31A6, NLRP5, SLAMF7, KLRF1, OMD, OR4F15, BAAT, RAB34, CREB5, SELENOP, CHAF1B, BAZ2B, OR5B3, OR8G1, TERF1, OR2A14, PCNX4,
PAK4, MS4A3, SCARA3, AREG, ACY1, SLC1A3, ATXN1L, RPS27, OR9H1, SYNPO2, TOMM40, TRIM58, PNLIPRP3, AKNA, RPGRIP1L, FBXO8, OR5W2, MCM5, CLEC18C, C1QBP, CRYAB, TASL, IFNA14, PRAMEF13, TM4SF20,
CATSPERT, IL9, STX8, CFAP52, CLEC2D, MIOS, OR4C13, IMMP1L, NOX3, CHAC2, CD37, CLEC1B, AHNAK, GLTPD2, CSTL1, NUGGC, KNL1, SOD1, CCNT2, CYP3A7-CYP3A51P, CFH, ADH7, SLF1, PRRG4, TRAF3IP2,
ARL4D, RAB36, CAMSAP3, A2M, SPOCK1, NPIPB7, DCX, DYNLT5, OR4D11, AGR3, OR2B6, IL17F, JAM2, CDX2, TUBAL3, MAPK1IP1L, ARMS2, LIPM, RPP14, HTD2, NMRK2, OR12D2, ACCSL, MITD1, TAF2,
CDADC1, CDRT4, OR1L1, MBNL2, RRAGB, MED6, SUCNR1, NR2F1, SCG5, DAAM2, PYDC1, PIGBOS1, FICD, IQGAP1, SCGB2A1, PLPP6, OR4K2, TM4SF18, FPR1, ATP6V1E1, CASS4, PRAMEF11, RRAS2, RAB21, EDDM3A,
IRAK3, MAP2K1, TIPIN, CATSPERB, OR5T3, EIF3F, BIRC3, MED30, COX5A, PDSS2, RASSF8, SPINDOC, ABHD13, ZNF500, STOX1, OR5P3, EPB41L1, OR5K4, RBL2, ACSM5, CDH10, OR5T1, KRTAP21-3, SERPINF1, ZNF682,
SPANXB1, FAM246C, ALPK1, PSMB6, LRRC19, ECD, M6PR, WAC, TMIGD3, VHL, CEP250, RDH8, CBR4, EIF2AK1, RLIG1, TRMT44, NLRP2, HSPBAP1, CCM2, MYL4, SPACA6, RUNDC3A, CLDN34, DDX25, ARRB2,
RPSA2, TMEM278, AHRR, PXDNL, CRTAP, RERG, SLC52A1, ARMH3, B4GALT4, NPM2, OR4D10, ECSIT, PLK3, ARCN1, OTOA, TMEM52B, TDRD1, NIPAL1, SCAND3, POLI, LGALS14, MAP2K5, SNU13, ZIC1, FGF16,
ZNF549, ZNF597, SEC61A2, GSTK1, CLASP2, SMIM44, P2RX2, PAAF1, TGM7, PTGDR2, GALNT6, ZNF347, KCNN1, DYDC1, IQCE, RRAS, CDH15, ZNF709, GMPR, DGCR8, MYCBPAP, BARHL1, FAT4, PNPLA7, RNASEH2A,
NUP50, ABCC12, CDC34, GFPT2, SLC25A17, CCDC97, GZMM, POLD3, ST6GALNAC1, H2BC14, DEPDC1B, IER2, STX10, EXO5, VRK1, OR6Y1, CACNB3, PEX11G, PIAS4, CNNM1, ARHGAP8, OR11H1, OR10G7, GTF3C6, GABRA2,
CAPNS2, SH3BGRL, HMGN5, CRISP1, ADAMTSL1, UFC1, OR11H12, NPIPB6, SRGAP1, ATP6V1G3, SLC6A16, ING3, OR2T5, ZNF596, CASP5, VPS25, DCAF8L2, SERP1, SELENOT, OR4F29, OR4F21, OR4F16, UTP14A, UNC5D, PARP11,
MAP2K5-DT, CD33, GRIK5, ARMCX5-GPRASP2, NFILZ, KDM1B, TPMT, TBC1D32, TRIM51G, SAMSN1, OXSM, INPP4A, ZNF350, ALG13, ACKR4, ANO5, BEND2, OR2K2, UBL4B, IMPG2, OR5I1, CAVIN4, KRTAP6-3, GSTA5, ZNF213,
UGT2B15, FBXO38, SERPINB10, HTN1, ODAM, BCL9, MBD3L2B, EQTN, SLC39A9, SGCZ, IFNA4, CDY2A, CCDC70, MAGEB10, TYR, LALBA, OSTN, TRIM50, FKBP6, MAGED2, ZBED8, ADAMDEC1, P4HTM, P2RY10, FAM135A,
COL15A1, TLR6, FDCSP, LRRN4CL, FAM153A, FGB, CYLC2, NBPF3, PXYLP1, EIF4B, ANO3, OR2AJ1, WFDC10A, OR4C15, OR4N5, TPH2, UBASH3A, TRPC7, SLC25A26, MEI4, DUSP12, IMPG1, ZNG1F, PLOD1, TXNDC8,
GPRC6A, HPR, KIR2DL3, NLRP4, CFHR4, CBL, BRK1, IRF2-DT, PPT1, MYLK4, OR4D6, LIPI, GLYATL3, ZBTB35, FAM47C, TCEAL2, AKAP17A, CPB1, OR52D1, ZRSR2, SSB, ZFX, GJA8, ABCG2, THAP6,
ALDH8A1, GCM1, KRT23, ANKS4B, PRAMEF14, MSH6, OR4Q3, CDC42SE2, TLR7, OR6M1, FITM1, GOLGA1, ZSCAN16, CLRN3, RPL30, NUP155, LRRIQ1, LMO7, DDX18, IARS2, FAM229B, METAP1, SPDYA, SEPTIN14, HSFY1,
PFN4, HBB, OR6C1, SCML4, GLRA3, LPAR6, SWT1, LAP3, REEP2, IFNA2, PDCD2, IFNA1, THSD1, PLAAT1, TMEM242, MOBP, OR52N5, RGS18, VNN2, HEPACAM2, AARSD1, UEVLD, MISFA, ARGFX, AKR1E2,
OR2T33, MCAT, NSA2, ZNF585A, FGFBP2, OLFML2A, TIMELESS, MTRFR, OMG, REP15, MC2R, TOMM22, DPP10, SIRPD, AKR1C1, OR7A5, GUCA1ANB-GUCA1A, TMT1A, NMUR2, SEC24D, BHMT2, CACNA1D, CMC2, TM4SF1, ZNF451,
BTAF1, ZBTB3, TAF12, FANCL, TNPO1, RAB27A, COMMD4, OR1A1, OR2L8, CNTN6, PPDPFL, SLC46A1, RPGRIP1, SMIM10L1, GOT1L1, VPS41, RNGTT, OTOGL, SMIM9, PTCD1, ATP5MF, ATP5MF-PTCD1, TRPC6, HMBS, SLTM,
FRY, NPIPB13, PRR23D2, ELP4, F5, FAM13B, CD72, HMOX2, PARN, DNAH9, OTP, GRXCR2, SSX3, ANKFN1, ARHGEF33, RAC2, NUSAP1, FABP9, TRIM2, OR7D4, STRIT1, POLR3H, ACP3, SRRM1, RMDN2,
NAA60, CTNNA3, SGK3, SLC25A53, CYP7A1, MED25, ALG9, PRKDC, MCM4, IHO1, AHCY, ADAMTS6, GUCA1C, MAPRE2, IFNB1, HTR3D, NPR1, GIMAP5, CDC42BPA, NYX, CWC15, THRA, PCDHB12, RND3, KRTAP20-2,
MEOX1, BICRAL, MEIOC, RETREG2, COMMD5, P3H2, DIO2, DNAJB13, ECT2L, SLC37A3, BPIFA1, PUS3, MMP2, ACOT4, CLCA4, FKBP1C, REEP3, NFKB2, GALT, AACS, MCM8, GABPB2, CDC42SE1, TUBA3E, TNS4,
OR2C1, RPLP2, GABRR3, AQP10, TMEM41A, SMKR1, GNB2, ACP4, VGLL1, SPOCK2, PARD3, FKBP9, ZNF517, CNTNAP1, FBXO40, DGAT2, CRTAM, TUBA3C, OR56B2, IFITM2, GPR37L1, TRIM64C, TYMS, HSPB8, ZNF101,
TAF8, CCND3, DNAJA3, TLR9, HAPSTR1, GIMAP8, UTP20, GTF2H5, SERAC1, CCR2, ULBP2, NUDT15, MRPL37, BZW2, NDUFA11, LRRC71, ENOX2, VPS54, SV2B, OSMR, MEIOSIN, KPNA7, CYP11A1, EML1, FAM177A1,
CAMKK1, YIPF4, INTS6L, RYR1, VPS72, HINT3, COX16, IL22RA2, SLC6A4, FCRL4, GALNTL6, GTPBP2, SRRM5, LGALS1, MPV17L, LMAN1L, LURAP1L, CDK7, EIF4A2, TAFA3, FCRL5, EP300, YJU2, RFC3, OAS1,
OR2M3, ALOX15B, GOSR2, WDR74, IL20RB, PP2D1, PRR20E, GFRA1, PFKM, KCTD3, RECK, NXPE4, PHGDH, MAGEA8, OR1Q1, MRPS30, PPARGC1A, PBOV1, RNF128, FBXO34, CASP8, ABLIM1, SCN9A, IDO1, ARTN,
ABCF1, SLITRK6, CHST10, ATF7IP2, SH3RF2, SLC25A38, LRTM3, FAM47B, PGBD1, TMED7-TICAM2, TRIM51, DOC2A, MGAT4A, SMIM19, FAM240A, DMXL1, DIRAS3, ZDHHC20, OR13D1, TRIM48, PRIM2, TMCO2, GLIS3, COL6A5, COL10A1,
DAO, CDY1, OR6C3, CCDC179, TAAR6, TTC29, COL14A1, NR2F2, SLC25A28, KLHL41, ADAMTS12, KLRC3, WNT16, ST3GAL5, FGA, PSMA3, CUBN, ECM2, GRXCR1, WEE1, LHFPL2, KLHDC1, MAP2K6, SENP6, ACTN2,
HTN3, ANKRD45, ACBD5, XRCC4, HLA-G, MTERF2, HTATIP2, PLPPR2, OR2T3, RMDN1, TCEAL1, NDUFS3, PCDHA3, UGT2B28, TMPRSS2, SSX5, GGPS1, OR8B12, PCDHB11, NOPCHAP1, CALHM4, CD84, DUT, RNF43, VPS45,
KPNA2, BMP4, ARHGEF5, MCMBP, SEC23IP, ZBTB33, PCDHA10, HEMK2, GAPVD1, OR2T10, CCDC81, RRM2, PCDHA1, PGAP4, BMX, AHSP, PSMC2, CCNB3, LTBP1, TRAK2, ZNF268, ZNF765, SLC1A4, ZNF215, ZNF595,
TMPRSS4, OR6C74, GZMK, TTC8, GZMH, RAD52, ERC1, B3GNT6, UNC45A, GARIN6, HTR3B, ZBTB10, TRPC1, CTAGE15, NIPSNAP3A, ZNF484, ZSCAN25, POSTN, POU6F2, FUZ, CLEC18A, ESR2, MRPS10, TAGLN3, OR4C11,
TRPS1, ZNF66, FABP2, PIK3CA, OR52J3, PLA2G4A, ARHGEF9, OR8K5, MUL1, LRP12, FHDC1, SPATA6L, LYRM1, ACSL3, OR8J3, ITIH2, OR2M5, GBP2, ASB14, CYP27A1, MAGEB17, GAPDHS, CDSN, CT47C1, TMPRSS15,
IRAK1BP1, ZC3H11B, CLDN20, ZNF483, QPCT, HNRNPCL3, OR2J3, POU2AF2, MYH8, MORF4L2, FCER1A, PKD1L1, TTR, FBXL22, DKC1, LGALS3BP, ZNF518A, SLC9B2, CALM1, A2ML1, GAPT, IFNA10, HLA-E, TFAP2B, CWC25,
CTNNB1, MBLAC1, ARL9, F8, PLEKHG7, PCDHB9, MPHOSPH8, ANKRD37, BTN3A3, SPATA31D4, SPATA31D3, AMELX, DSPP, PMS2, AIMP2, DUSP19, UBE2E3, IGSF1, ARL14EPL, TSACC, ARHGAP5, SPDYE16, SDHC, SLC25A48, ST6GALNAC6,
ATP6AP1, CXCL8, OR1B1, NIPSNAP3B, FZR1, SEC16B, GPR150, RXFP2, IFT22, ZFP69B, AEN, TFEC, SDCBP, XAGE1A, PRKD1, PTPRB, RPL35A, NAPSA, ZBBX, SLN, TAS2R10, GRB7, FCAR, GFM2, TASP1,
DEFB112, EFL1, EHF, DGKB, KRTAP4-3, CEP120, SRPRB, HVCN1, NAB1, BRSK1, DEFB126, RIPOR2, CAPSL, PRAMEF4, CNDP2, NFIB, MS4A7, SPINK5, ZNF169, RBMXL3, RRP1B, CROCC, ATP5MC2, MALRD1, USP20,
NMS, SPIRE2, FAM228A, OR2A2, CCIN, CSNK2A2IP, MLANA, OR4A5, REXO5, EDN1, RANBP17, MAGEB16, BEST3, MED13, KRTAP10-12, KPNA5, PCDHGA3, RASSF3, PRMT6, CDC42, NKTR, HSPB9, TMPRSS11D, SRSF5, PHC1,
PROS1, TMEM191B, ORM1, SCCPDH, COBLL1, RNF7, MUC15, KIF18A, RHBDD2, OR13C8, EBLN1, ITGA4, ORAI2, FAAP24, PPP1R8, RAD54L2, TAFA4, TCEAL7, KIFAP3, DNAJC15, SET, LRRK2, SPNS1, ZNF525, FETUB,
RBMS3, CCDC152, TAPBP, CTSS, TEX50, WNT8A, NPIPB3, NPIPB4, TFF2, PDGFRA, CELF2, SMN2, SMN1, AKNAD1, SPANXA2, LRRN4, DCAF15, ZCCHC18, PIMREG, SAMD13, TSLIG3C, SPMIP7, F2RL2, RUFY1, DDX24,
IFI27L1, TMEM120B, TIRAP, C1GALT1C1, NOX1, SFRP4, FNDC7, CENPC, APOBEC3F, AOAH, TCEAL6, BOC, OR4A47, BFAR, PCDHGA12, CELA2A, CD68, STPG2, PDE4D, DYNC2LI1, HSD17B6, EPHX4, GATA6, ECT2, METTL13,
RPS9, ERVV-1, MSANTD3, CDK12, SEMA3E, NEGR1, FPR3, CHTOP, NANOS2, PLAC1, FRMPD2, CAPN13, GLT6D1, EVI2A, CERKL, DNAH5, METTL22, THNSL2, TOGARAM1, CD36, INHBC, ZNF90, NLRP7, ANKRD61, GPR85,
GJA5, TMEM39A, METTL2A, TIMM17A, DOCK2, EPN2, RBBP6, SLC25A45, ACTC1, PTPRG, TAS2R38, SCNN1G, OR10A2, ELAC2, TUBGCP5, OCLN, ZC3H13, IFT46, SLC4A9, NANOS3, DCAF8, XRCC1, YKT6, CHRNG, TMEM156,
NCAN, LAMB1, RNF41, VKORC1, NHERF1, NCK1, SH2B2, RLF, SLC29A1, UBL5, FBXL12, POLR2L, VAMP5, MYF6, MIB2, VDAC2, BTLA, IL31, ZNF705B, PGAM4, SNAPC2, SUCLA2, APBB1IP, LEUTX, TBKBP1
